# transaminase activity (GO:0008483)

Organism: Danio rerio
Source: FishEnrichr library GO Molecular Function 2018
Set type: genes annotated to a Gene Ontology molecular function

Genes (13):
abat, agxta, agxtb, bcat1, bcat2, etnppl, got1, got1l1, got2a, got2b, oat, phykpl, psat1
